Organism: Arabidopsis thaliana
Source: Gene Ontology annotations
Aspect: biological process
Evidence codes: IEA electronic annotation

Genes annotated directly: involved in, IEA (11):
AT3G14530 AT3G29430 GGPS2 AT3G14510 AT2G18620 GGPS3 AT3G32040 AT3G20160 GGPS1 GGPS6 GGPS4

GO term: geranylgeranyl diphosphate biosynthetic process
The chemical reactions and pathways resulting in the formation of geranylgeranyl diphosphate.
Identifier: GO:0033386
Synonyms: geranylgeranyl diphosphate anabolism; geranylgeranyl diphosphate biosynthesis; geranylgeranyl diphosphate formation; geranylgeranyl diphosphate synthesis
Parent terms: is a phospholipid biosynthetic process; is a terpenoid biosynthetic process; is a geranylgeranyl diphosphate metabolic process
